CASS4 (Homo sapiens): relations recorded in curated interaction databases

CASS4 interacts with ABL2 (IntAct) [PMID 23322602]; ABLIM1 (IntAct) [PMID 31413325]; ANKS1A (IntAct) [PMID 31413325]; ANKS1B (IntAct/BioGRID) [PMID 31413325, 32296183]; ARRB1 (IntAct) [PMID 31413325]; ATOSA (IntAct) [PMID 31413325]; BCAR1 (BioGRID) [PMID 33001583]; CCDC78 (IntAct) [PMID 31413325]; CDC42EP2 (IntAct/BioGRID) [PMID 31413325, 32296183]; CRK (IntAct/BioGRID) [PMID 19380743]; CRNKL1 (IntAct) [PMID 31413325]; DCTN1 (IntAct) [PMID 31413325]; DDX56 (IntAct) [PMID 31413325]; ELMO1 (IntAct) [PMID 31413325]; ERCC1 (IntAct) [PMID 31413325]; FHL3 (IntAct/BioGRID) [PMID 32296183]; FLNA (IntAct) [PMID 31413325]; FYN (IntAct) [PMID 31413325]; GOLGA2 (IntAct) [PMID 32296183]; HNF4A (BIND) [PMID 14988562]; HSF2BP (IntAct/BioGRID) [PMID 32296183]; HSPA5 (IntAct) [PMID 31413325]; MAD2L2 (IntAct) [PMID 31413325]; MICAL1 (IntAct/BioGRID) [PMID 28514442, 31413325, 33961781]; MTMR1 (IntAct) [PMID 31413325].
CASS4 interacts with MTMR2 (IntAct) [PMID 31413325]; PKM (IntAct) [PMID 24606918]; PRKN (BioGRID) [PMID 35509820]; PTK2 (IntAct) [PMID 31413325]; PTK2B (IntAct) [PMID 31413325]; PTPN12 (IntAct) [PMID 31413325]; REPS1 (IntAct) [PMID 31413325]; SNRNP70 (IntAct) [PMID 31413325]; SORBS1 (IntAct) [PMID 31413325]; SPIN1 (IntAct) [PMID 31413325]; TCP11L2 (IntAct) [PMID 31413325]; TERF1 (IntAct) [PMID 31413325]; TRIM32 (IntAct) [PMID 31413325]; TSPOAP1 (IntAct) [PMID 31413325]; ZYX (IntAct/BioGRID) [PMID 31413325, 32296183].